Organism: Bos taurus
Source: Gene Ontology annotations
Aspect: molecular function
Evidence codes: IBA biological aspect of ancestor; IEA electronic annotation; ISS sequence or structural similarity

Genes annotated directly (1):
- SLC25A29 (solute carrier family 25 member 29): enables, ISS; IBA; IEA

GO term: high-affinity L-arginine transmembrane transporter activity
Enables the transfer of arginine from one side of a membrane to the other. In high-affinity transport the transporter is able to bind the solute even if it is only present at very low concentrations.
Identifier: GO:0005289
Synonyms: high affinity arginine transmembrane transporter activity; high-affinity arginine transmembrane transporter activity
Parent terms: is a high-affinity basic amino acid transmembrane transporter activity; is a L-arginine transmembrane transporter activity
